ZBTB7A (Homo sapiens): relations recorded in curated interaction databases

ZBTB7A interacts with ACTL6A (BioGRID) [PMID 26446488]; AR (BioGRID) [PMID 20812024, 31444154]; ARID1A (BioGRID) [PMID 26446488]; BAZ1A (IntAct/DIP) [PMID 26816381]; BCL11A (DIP) [PMID 26816381]; BCL6 (BioGRID/HPRD) [PMID 9927193]; BCOR (BioGRID) [PMID 18801742, 23658227]; CBX5 (BioGRID) [PMID 23658227]; CCT4 (BioGRID) [PMID 26446488]; CCT6A (BioGRID) [PMID 26446488]; CHD3 (IntAct/DIP/BioGRID) [PMID 23658227, 26816381]; CHD4 (BioGRID) [PMID 26446488]; CHD8 (IntAct/DIP/BioGRID) [PMID 26446488, 26816381]; CIC (BioGRID) [PMID 29844126]; CRBN (BioGRID) [PMID 30385546]; CUL3 (BioGRID) [PMID 35563538]; DDA1 (BioGRID) [PMID 37689310]; DDB1 (BioGRID) [PMID 26446488]; DDX21 (BioGRID) [PMID 26446488]; DDX31 (BioGRID) [PMID 26446488]; DDX39A (BioGRID) [PMID 26446488]; DHX9 (BioGRID) [PMID 26446488]; DIMT1 (BioGRID) [PMID 26446488]; DNM1L (BioGRID) [PMID 26446488]; DNM2 (BioGRID) [PMID 26446488].
ZBTB7A interacts with DNMT1 (BioGRID) [PMID 23658227]; DNMT3B (BioGRID) [PMID 23658227]; E2F1 (BioGRID) [PMID 31444154]; EEF1A1 (BioGRID) [PMID 19471103]; EHMT2 (BioGRID) [PMID 26446488]; EIF4A1 (BioGRID) [PMID 26446488]; EIF4A3 (BioGRID) [PMID 26446488]; EIF4G2 (BioGRID) [PMID 28849590]; ESR1 (IntAct/BioGRID) [PMID 31527615]; ESR2 (BioGRID) [PMID 29509190]; ETS1 (BioGRID) [PMID 24857950]; FASN (BioGRID) [PMID 26446488]; FEV (IntAct/BioGRID) [PMID 35140242]; FMO2 (BioGRID) [PMID 22242598]; GATAD2A (BioGRID) [PMID 26446488]; GATAD2B (IntAct/DIP) [PMID 26816381]; GCN1 (BioGRID) [PMID 26446488]; GRHL1 (IntAct) [PMID 35013237]; GTF2I (BioGRID) [PMID 26446488]; GTF3C1 (BioGRID) [PMID 26446488]; H2BC11 (BioGRID) [PMID 26446488]; H4C1 (BioGRID) [PMID 30804502]; H4C11 (BioGRID) [PMID 30804502]; H4C12 (BioGRID) [PMID 30804502]; H4C13 (BioGRID) [PMID 30804502].
ZBTB7A interacts with H4C14 (BioGRID) [PMID 30804502]; H4C15 (BioGRID) [PMID 30804502]; H4C16 (BioGRID) [PMID 30804502]; H4C2 (BioGRID) [PMID 30804502]; H4C3 (BioGRID) [PMID 30804502]; H4C4 (BioGRID) [PMID 30804502]; H4C5 (BioGRID) [PMID 30804502]; H4C6 (BioGRID) [PMID 30804502]; H4C8 (BioGRID) [PMID 30804502]; H4C9 (BioGRID) [PMID 30804502]; HADHA (BioGRID) [PMID 26446488]; HADHB (BioGRID) [PMID 26446488]; HDAC1 (IntAct/DIP/BioGRID) [PMID 19244234, 23658227, 24514149, 25514493, 26816381, 31444154]; HDAC2 (IntAct/DIP/BioGRID) [PMID 19244234, 26816381]; HDAC3 (BioGRID) [PMID 19244234]; HNRNPA2B1 (BioGRID) [PMID 26446488]; HNRNPH1 (BioGRID) [PMID 26446488, 26760575]; HNRNPL (BioGRID) [PMID 28611215]; HNRNPM (BioGRID) [PMID 26446488]; HNRNPU (BioGRID) [PMID 26446488]; HOMEZ (IntAct/BioGRID) [PMID 25416956]; HSP90AA1 (BioGRID) [PMID 26446488]; HSPA1A (BioGRID) [PMID 26446488]; HSPA1B (BioGRID) [PMID 26446488]; HSPA7 (BioGRID) [PMID 26446488].
ZBTB7A interacts with HSPA8 (BioGRID) [PMID 26446488]; HUWE1 (BioGRID) [PMID 26446488]; IQGAP1 (BioGRID) [PMID 26446488]; KHDRBS1 (IntAct/BioGRID) [PMID 24514149]; LMNA (BioGRID) [PMID 26446488]; MAGED2 (BioGRID) [PMID 26446488]; MBD3 (BioGRID) [PMID 23658227]; MDN1 (BioGRID) [PMID 26446488]; MGA (BioGRID) [PMID 26446488]; MKI67 (IntAct/BioGRID) [PMID 26949251]; MTA2 (IntAct/DIP/BioGRID) [PMID 23658227, 26446488, 26816381]; MYBBP1A (BioGRID) [PMID 26446488]; NCOR1 (BioGRID) [PMID 19244234, 20812024, 23658227]; NCOR2 (BioGRID) [PMID 19244234, 20812024, 23658227]; NFKBIA (BioGRID) [PMID 15917220]; NFKBIB (BioGRID) [PMID 15917220]; PARP1 (BioGRID) [PMID 26446488]; PFKM (BioGRID) [PMID 26446488]; PFKP (BioGRID) [PMID 26446488]; PRKDC (BioGRID) [PMID 26446488]; PRNP (BioGRID) [PMID 36543142]; RB1 (BioGRID) [PMID 18801742, 31444154]; RBBP7 (BioGRID) [PMID 26446488]; RBM39 (BioGRID) [PMID 26446488]; RELA (BioGRID) [PMID 15917220, 29813070].
ZBTB7A interacts with RFC1 (BioGRID) [PMID 26446488]; RFC4 (BioGRID) [PMID 26446488]; RPA1 (BioGRID) [PMID 26446488]; RPL27 (BioGRID) [PMID 26446488]; RPL28 (BioGRID) [PMID 26446488]; RPL35A (BioGRID) [PMID 26446488]; RPL7 (BioGRID) [PMID 26446488]; RPS14 (BioGRID) [PMID 26446488]; RPS17 (BioGRID) [PMID 26446488]; RPS19 (BioGRID) [PMID 26446488]; RPS8 (BioGRID) [PMID 26446488]; RUVBL1 (BioGRID) [PMID 26446488]; RUVBL2 (BioGRID) [PMID 26446488]; SF3B1 (BioGRID) [PMID 26446488]; SHC1 (BioGRID) [PMID 26446488]; SIN3A (BioGRID) [PMID 19244234]; SIRT1 (BioGRID) [PMID 19244234]; SMAD4 (BioGRID) [PMID 25514493]; SMARCA4 (BioGRID) [PMID 26446488]; SMARCA5 (BioGRID) [PMID 26446488]; SMARCC2 (BioGRID) [PMID 26446488]; SMC1A (BioGRID) [PMID 26446488]; SMC2 (BioGRID) [PMID 26446488]; SMC3 (BioGRID) [PMID 26446488]; SMC4 (BioGRID) [PMID 26446488].
ZBTB7A interacts with SOX2 (IntAct/BioGRID) [PMID 23667531]; SOX9 (BioGRID) [PMID 23727861]; SP1 (BioGRID/HPRD) [PMID 12004059, 18368381, 33051436]; SP3 (HPRD) [PMID 12004059]; SP4 (HPRD) [PMID 12004059]; SRCAP (IntAct/DIP) [PMID 26816381]; SREBF1 (BioGRID) [PMID 18682402]; TAF1 (BioGRID) [PMID 31753913]; TFAP4 (BioGRID) [PMID 19505873]; TMPO (BioGRID) [PMID 26446488]; TP53 (BioGRID) [PMID 19244234, 24857950]; TRIM25 (BioGRID) [PMID 29117863]; UBE2I (BioGRID) [PMID 17595526]; UBR5 (BioGRID) [PMID 26446488]; UTP20 (BioGRID) [PMID 22939629]; VIM (BioGRID) [PMID 26446488]; XRCC5 (BioGRID) [PMID 26446488]; XRCC6 (BioGRID) [PMID 26446488]; ZBTB22 (IntAct/DIP) [PMID 26816381]; ZBTB4 (BioGRID) [PMID 26446488]; ZBTB43 (BioGRID) [PMID 26446488]; ZBTB45 (IntAct/DIP) [PMID 26816381]; ZBTB48 (BioGRID) [PMID 24382891]; ZBTB5 (IntAct/DIP) [PMID 26816381]; ZBTB7B (BioGRID) [PMID 26446488].
ZBTB7A interacts with ZBTB7C (BioGRID) [PMID 33961781]; ZMYND8 (IntAct/BioGRID) [PMID 21988832]; ZRANB1 (BioGRID) [PMID 35944360].